Gene set: PMC8390401-12094 2021 2621 MOESM2 ESM.xls-S5-Supplemental Table S5 Differentially Expressed Genes Between Cases With CM-induced pY-STAT3 DMFI 1 76 STAT3 Low V DMFI 1 76 STAT3 High STAT3
Species: Homo sapiens
Database: Enrichr library Rummagene transcription factors
Study: PMC8390401
Set type: gene sets mined from supplementary tables of open-access papers
Resource: https://rummagene.com/

Genes (244):
AASS, ACE2, ADRA2A, AMPH, ANGPT2, ANKRD37, ARID5B, AS3MT, ASPG, ASS1, B3GALT1, B3GAT2, BHLHE22, BICC1, BMP2K, CACNB2, CADPS2, CALD1, CAPSL, CAVIN3, CCDC68, CCL20, CCL22, CCR7, CD2,
CD3D, CD3G, CD80, CDC42BPA, CDH13, CDH6, CDO1, CENPW, CFAP161, CFAP210, CFAP58, CMA1, CMTM5, CNRIP1, COL6A5, COL6A6, COQ8A, CPZ, CRHBP, CRISP2, CSF2, CSF3, CTHRC1, CTR9, CXXC4,
DAG1, DDIT4, DENND2C, DIPK1A, DKK1, DLX1, DLX2, DLX3, DNAAF1, DNAH2, DNM3, DOK5, DOK6, EDN1, EEF1D, ELOB, EML6, ENO2, ENTREP2, ERLIN1, ESRRG, ETV4, FEZ1, FGD5, FJX1,
FKBP10, FOXF1, FRAS1, FREM1, FZD8, GABBR1, GABRB2, GABRE, GADD45A, GCHFR, GJA4, GLIS2, GP1BB, GPC6, GPR37, GREB1, GRIN2C, HCN4, HEPACAM2, HES1, HILPDA, HMGA2, HPSE2, HRK, ID3,
IGF2BP1, IGSF11, IL1A, IL1B, IL23A, IL4I1, IL6, IL9R, ITGA2B, JAKMIP2, KCNK9, KCNMA1, KCNT2, LAT, LCA5, LGALS1, LIN28B, LIPH, LMOD3, LMX1B, LPIN3, LTB, LY6K, LYPD3, MAFF,
MAGI1, MGAT5B, MID1, MPIG6B, MSX1, MYO3B, NCKAP1, NDUFA13, NDUFA3, NDUFA6, NECTIN3, NEO1, NKAIN2, NKAIN3, NLGN1, NNAT, NR1I2, NR4A3, NUP62CL, NYAP2, OLFM3, OSBPL6, OVOL1, PAPPA, PBX1,
PCDH10, PCDHB13, PCDHB8, PDE10A, PDE3A, PDE5A, PDGFA, PDLIM5, PENK, PHLDB1, PIK3R3, PLAG1, PLCB4, PLCE1, PLOD2, PLXNB3, PNMA5, PPM1N, PPP1R17, PPP1R27, PRICKLE2, PROS1, PRRT2, PRTG, PTGES,
PTPRB, RAI2, RANBP3L, RASIP1, RBPMS2, RCOR2, RGS16, RHAG, RNF182, RNF208, ROBO2, RRN3, RRN3P2, RYR3, SAMD14, SARNP, SBSPON, SEMA3C, SEPTIN5, SERPINB2, SERPINI1, SIX3, SLC19A1, SLC35D3, SLC38A4,
SLC44A3, SLC9A2, SLC9A9, SLITRK5, SOX11, SP7, SPINK4, SPOCK1, SPX, ST6GAL2, ST6GALNAC3, ST6GALNAC5, STAC, STARD10, TAC4, TBX2, TDRD9, TEAD2, TEX15, TFPI2, THAP2, TIMP3, TMC5, TMEM132A, TMEM98,
TNF, TNFAIP6, TNFRSF9, TPM1, TRPC1, TRPC4, TRPC6, TRPM8, TSPAN11, TSPAN6, TTLL8, TUBAL3, UBE2QL1, UQCRH, UQCRHL, WDFY4, YJEFN3, ZCCHC10, ZFHX4
